Organism: Homo sapiens
Source: miEAA, NPInter mature

microRNAs (30):
hsa-miR-607 hsa-miR-3065-3p hsa-miR-181d-5p hsa-miR-494-3p hsa-miR-448 hsa-miR-7-2-3p hsa-miR-3143 hsa-miR-1185-5p hsa-miR-3146 hsa-miR-361-3p hsa-miR-367-3p hsa-miR-543 hsa-miR-1272 hsa-miR-181b-5p hsa-miR-335-3p hsa-miR-4262 hsa-miR-452-3p hsa-miR-889-3p hsa-miR-181a-3p hsa-miR-374a-3p hsa-miR-4263 hsa-miR-7-1-3p hsa-miR-2115-3p hsa-miR-551b-3p hsa-miR-605-5p
hsa-miR-153-3p hsa-miR-4261 hsa-miR-576-3p hsa-miR-331-3p hsa-miR-181c-3p

microRNA set: HOOK1
